Relations of Homo sapiens YIPF6 in MSigDB transcription factor motif sets, through Pathway Commons

YIPF6 has its expression controlled by E4F1; TCF3; ZEB1.